# Cappap

Organism: Caenorhabditis elegans
Source: Alliance of Genome Resources curated wild-type expression

embryonic cell

Genes expressed here (1):
- pal-1 (Homeobox protein pal-1): (Nematoda Life Stage, immunohistochemistry) PMID:11133155

Identifier: WBbt:0005956
Parent terms: is a embryonic cell
